# GO0005788 endoplasmic reticulum lumen

Organism: Homo sapiens
Source: miEAA, miRWalk GO mature

microRNAs (116):
hsa-let-7a-5p, hsa-let-7b-5p, hsa-let-7c-5p, hsa-let-7d-5p, hsa-let-7e-5p, hsa-let-7g-5p, hsa-miR-1-3p, hsa-miR-100-5p, hsa-miR-101-3p, hsa-miR-106a-5p, hsa-miR-106b-5p, hsa-miR-107, hsa-miR-10a-5p, hsa-miR-10b-5p, hsa-miR-122-5p, hsa-miR-1229-3p, hsa-miR-124-3p, hsa-miR-125a-3p, hsa-miR-125a-5p, hsa-miR-125b-2-3p, hsa-miR-125b-5p, hsa-miR-128-3p, hsa-miR-1296-5p, hsa-miR-1301-3p, hsa-miR-1304-5p,
hsa-miR-130b-3p, hsa-miR-132-3p, hsa-miR-133a-3p, hsa-miR-137-3p, hsa-miR-138-5p, hsa-miR-142-3p, hsa-miR-143-3p, hsa-miR-146a-5p, hsa-miR-146b-3p, hsa-miR-148a-3p, hsa-miR-148b-3p, hsa-miR-149-5p, hsa-miR-150-5p, hsa-miR-155-5p, hsa-miR-15a-5p, hsa-miR-16-5p, hsa-miR-17-5p, hsa-miR-181a-5p, hsa-miR-181b-5p, hsa-miR-182-5p, hsa-miR-183-5p, hsa-miR-185-5p, hsa-miR-186-5p, hsa-miR-18a-3p, hsa-miR-18a-5p,
hsa-miR-1908-5p, hsa-miR-1909-3p, hsa-miR-192-5p, hsa-miR-193b-3p, hsa-miR-196a-5p, hsa-miR-196b-5p, hsa-miR-197-3p, hsa-miR-204-5p, hsa-miR-21-5p, hsa-miR-210-3p, hsa-miR-215-5p, hsa-miR-218-5p, hsa-miR-222-3p, hsa-miR-223-3p, hsa-miR-224-5p, hsa-miR-23b-3p, hsa-miR-26b-5p, hsa-miR-296-3p, hsa-miR-29a-3p, hsa-miR-29b-3p, hsa-miR-29c-3p, hsa-miR-301a-3p, hsa-miR-30a-5p, hsa-miR-30c-5p, hsa-miR-30e-5p,
hsa-miR-31-5p, hsa-miR-320a-3p, hsa-miR-324-3p, hsa-miR-324-5p, hsa-miR-330-5p, hsa-miR-331-3p, hsa-miR-335-5p, hsa-miR-340-5p, hsa-miR-342-3p, hsa-miR-346, hsa-miR-34a-5p, hsa-miR-361-5p, hsa-miR-3619-5p, hsa-miR-374b-5p, hsa-miR-375-3p, hsa-miR-378a-3p, hsa-miR-3928-3p, hsa-miR-3934-5p, hsa-miR-423-3p, hsa-miR-454-3p, hsa-miR-454-5p, hsa-miR-455-3p, hsa-miR-484, hsa-miR-505-5p, hsa-miR-532-3p,
hsa-miR-615-3p, hsa-miR-652-3p, hsa-miR-7-5p, hsa-miR-744-5p, hsa-miR-766-3p, hsa-miR-769-3p, hsa-miR-877-3p, hsa-miR-9-5p, hsa-miR-92a-3p, hsa-miR-92b-3p, hsa-miR-93-3p, hsa-miR-93-5p, hsa-miR-935, hsa-miR-941, hsa-miR-98-5p, hsa-miR-99a-5p
